Gene set: Gambling, Pathological
Species: Homo sapiens
Database: Enrichr library DisGeNET
Set type: genes associated with a disease
Resource: https://www.disgenet.org

Genes (11):
COMT, DRD1, DRD2, DRD3, DRD4, FZD10, LMO3, MAOA, MAOB, SLC6A3, VLDLR
